# diphosphoinositol polyphosphate catabolic process

Organism: Bos taurus
Source: Gene Ontology annotations
Aspect: biological process
Evidence codes: IBA biological aspect of ancestor; IEA electronic annotation; ISS sequence or structural similarity

The chemical reactions and pathways resulting in the breakdown of a diphosphoinositol polyphosphate, 1,2,3,4,5,6-cyclohexanehexol with one or more diphosphate groups and multiple monophosphate groups attached.

Genes annotated directly (2):
- NUDT3 (nudix hydrolase 3): involved in, ISS; IBA; IEA
- NUDT10 (nudix (nucleoside diphosphate linked moiety X)-type motif 10): involved in, IBA

Identifier: GO:0071544
Synonyms: diphosphoinositol polyphosphate breakdown; diphosphoinositol polyphosphate catabolism; diphosphoinositol polyphosphate degradation
Parent terms: is a diphosphoinositol polyphosphate metabolic process; is a inositol phosphate catabolic process
